microtubule organizing center
Sus scrofa, Gene Ontology annotations

An intracellular structure that can catalyze gamma-tubulin-dependent microtubule nucleation and that can anchor microtubules by interacting with their minus ends, plus ends or sides.

Identifier: GO:0005815
Synonyms: microtubule organising centre; MTOC
Parent terms: is a cellular anatomical structure; part of microtubule cytoskeleton
Child terms with annotated genes: gamma-tubulin complex (10); centrosome (489); centriole (145); katanin complex (4); interphase microtubule organizing center (4); ciliary basal body (170)
Aspect: cellular component
Further genes annotated only to more specific terms: 538
Evidence codes: IBA biological aspect of ancestor; IEA electronic annotation; ISS sequence or structural similarity

Genes annotated directly (3):
- DYNLT4 (dynein light chain Tctex-type 4): located in, IEA; ISS
- MARK4 (microtubule affinity regulating kinase 4): is active in, IEA | located in, IEA
- SPECC1L (sperm antigen with calponin homology and coiled-coil domains 1 like): is active in, IBA | located in, IEA

Genes annotated directly: located in, IEA (35):
- ACTR1B (actin related protein 1B)
- AKAP9 (A-kinase anchoring protein 9)
- ARFGEF2 (ADP ribosylation factor guanine nucleotide exchange factor 2)
- BIRC6 (baculoviral IAP repeat containing 6)
- CCDC61 (coiled-coil domain containing 61)
- CCDC88B (coiled-coil and HOOK domain protein 88B)
- CCP110 (centriolar coiled-coil protein 110)
- CDC14A (cell division cycle 14A)
- CDK5RAP2 (CDK5 regulatory subunit associated protein 2)
- CEP20 (centrosomal protein 20)
- CEP43 (centrosomal protein 43)
- CETN2 (centrin 2)
- CETN4 (centrin 4)
- CHMP1A (charged multivesicular body protein 1A)
- CPLANE2 (ciliogenesis and planar polarity effector complex subunit 2)
- EML4 (EMAP like 4)
- EXOC7 (exocyst complex component 7)
- FLOT1 (flotillin 1)
- IFT81 (intraflagellar transport 81)
- KATNB1 (katanin regulatory subunit B1)
- KNSTRN (kinetochore localized astrin (SPAG5) binding protein)
- KRT18 (keratin 18)
- MAP1S (microtubule associated protein 1S)
- MYO18A (myosin XVIIIA)
- MZT1 (mitotic spindle organizing protein 1)
- PAX2 (paired box 2)
- PPP1R42 (protein phosphatase 1 regulatory subunit 42)
- TCP1 (t-complex 1)
- TEKT2 (tektin 2)
- TUBG2 (tubulin gamma 2)
- TUBGCP2 (tubulin gamma complex component 2)
- TUBGCP3 (tubulin gamma complex component 3)
- TUBGCP4 (tubulin gamma complex component 4)
- TUBGCP5 (tubulin gamma complex component 5)
- TUBGCP6 (tubulin gamma complex component 6)

Genes annotated directly: is active in, IBA (31):
- C2CD3 (C2 domain containing 3 centriole elongation regulator)
- CCDC81 (coiled-coil domain containing 81)
- CCNA1 (cyclin A1)
- CCND1 (cyclin D1)
- CCND2 (cyclin D2)
- CCND3 (cyclin D3)
- CCNE1 (cyclin E1)
- CCNE2 (cyclin E2)
- CCNF (cyclin F)
- CCNJL (cyclin J like)
- CCNO (cyclin O)
- CEP70 (centrosomal protein 70)
- CLASP1 (cytoplasmic linker associated protein 1)
- CNTRL (centriolin)
- DCDC2 (doublecortin domain containing 2)
- DCDC2B (doublecortin domain containing 2B)
- DCDC2C (doublecortin domain containing 2C)
- IFT38 (intraflagellar transport 38)
- IFT46 (intraflagellar transport 46)
- IFT57 (intraflagellar transport 57)
- KIF17 (kinesin family member 17)
- KIFC1 (kinesin family member C1)
- LOC110259300
- MAPRE1 (microtubule associated protein RP/EB family member 1)
- MAPRE2 (microtubule associated protein RP/EB family member 2)
- MAPRE3 (microtubule associated protein RP/EB family member 3)
- PIBF1 (progesterone immunomodulatory binding factor 1)
- RFFL (ring finger and FYVE like domain containing E3 ubiquitin protein ligase)
- SPECC1 (sperm antigen with calponin homology and coiled-coil domains 1)
- STIL (STIL centriolar assembly protein)
- TPGS1 (tubulin polyglutamylase complex subunit 1)

Genes annotated directly: is active in, IEA (4):
NEK7, CENPV, DIAPH3, LATS1
